DNA synthesis involved in UV-damage excision repair
Danio rerio, Gene Ontology annotations

Any DNA synthesis that is involved in UV-damage excision repair.

Identifier: GO:1904161
Synonyms: DNA synthesis involved in UV-damaged DNA endonuclease-dependent excision repair; DNA synthesis involved in UVDE-dependent excision repair; DNA synthesis involved in UVER
Parent terms: is a DNA synthesis involved in DNA repair; part of UV-damage excision repair
Aspect: biological process
Evidence codes: IBA biological aspect of ancestor

Genes annotated directly (1):
- pold3 (polymerase (DNA-directed), delta 3, accessory subunit): involved in, IBA
